Gene set: PC(24:1(15Z)/22:2(13Z,16Z))
Species: Homo sapiens
Database: Harmonizome dataset HMDB Metabolites of Enzymes
Link: http://www.hmdb.ca/metabolites/HMDB08810
Set type: metabolite
Association: protein-metabolite associations by manual literature curation
Measurement: association by literature curation

Genes (77):
PEBP4 PITPNB PCTP LPCAT1 LYPLA1 PLSCR1 SGMS2 ARFGAP1 ATP11C PLA2G12A ATP8B2 PLA2G12B ATP10D LCAT PLTP PLCD3 PLB1 PNPLA6 BDH1 PLA2G4F ATP10A LPCAT2 ATP10B PLD6 CLC
PTDSS1 PITPNM2 PLD3 ATP8B3 PLA2G2F PITPNM1 ATP11A PLD1 PLA2G6 ATP8B4 PLSCR4 PLA2G2E PITPNM3 PLA2G2A PLSCR3 PLD2 PITPNA PLA2G5 CHKA PLA2G4B PLA2G4D ABCB4 ATP9A LRAT CHPT1
PLA2G3 PLA2G4C PLD4 LYPLA2 PEMT PLA2G15 ATP8A1 APOA5 PLSCR2 PLA2G4A MOGAT2 PCYT1B PLA2G2D PLA2G4E ATP11B SCGB1A1 PLA2G1B ATP8B1 CEPT1 PCYT1A PEBP1 ATP8A2 SGMS1 PLSCR5 LPCAT3
PLA2G10 PLA2G2C
